detached junctional epithelium
Mus musculus, Mouse Genome Informatics, Mammalian Phenotype annotations of single-gene genotypes

partial or complete detachment of the junctional epithelium from the tooth surface, typically leading to periodontal pocket formation

Identifier: MP:0030517
Parent terms: is a abnormal junctional epithelium morphology

Genes whose perturbation gives this phenotype (1):
- Dspp (dentin sialophosphoprotein): Dspp<tm1Kul>/Dspp<tm1Kul> PMID:22934831
